Curated Gene Ontology annotations of one organism
Evidence codes: EXP inferred from experiment; IDA direct assay

extracellular region (cellular component, GO:0005576)
- P83480 (Beta/omega-theraphotoxin-Tp1a): located in, EXP PMID:12475222
- P0DL64 (Mu-theraphotoxin-Tp1a): located in, EXP PMID:25979003
- P83476 (Beta/omega-theraphotoxin-Tp2a): located in, EXP PMID:12475222

calcium channel inhibitor activity (molecular function, GO:0019855)
- P83480: enables, IDA PMID:28542706

toxin activity (molecular function, GO:0090729)
- P83480: enables, IDA PMID:28542706

Organism: Ewok pruriens
